GO Cellular Component Annotations 2015
Organism: Homo sapiens
Source: Harmonizome

messenger ribonucleoprotein complex: CPEB2
  A ribonucleoprotein complex containing both protein and messenger RNA (mRNA) molecules. (Gene Ontology, GO_1990124)
mre11 complex: MRE11, NBN, RAD50, SP100, TERF2, TERF2IP
  Trimeric protein complex that possesses endonuclease activity; involved in meiotic recombination, DNA repair and checkpoint signaling. In Saccharomyces cerevisiae, the complex comprises Mre11p, Rad50p, and Xrs2p; complexes identified in other species generally contain proteins orthologous to the Saccharomyces cerevisiae proteins. (Gene Ontology, GO_0030870)
transverse filament: SYCP1
  A structural unit of the synaptonemal complex that spans the regions between the lateral elements and connects them. (Gene Ontology, GO_0000802)
copi-coated vesicle membrane: KDELR1, TMED2
  The lipid bilayer surrounding a COPI-coated vesicle. (Gene Ontology, GO_0030663)
cytoskeletal calyx: CCIN, CYLC1, CYLC2
  A large cytoskeletal structure located at the posterior end of the perinuclear theca of a mammalian sperm head. The nucleus is tightly associated with the calyx, which contains calicin and basic cylicin proteins. (Gene Ontology, GO_0033150)
host cell viral assembly compartment: BICD1
  A membrane-bounded compartment that forms in the cytoplasm of the host cell, in which virus assembly takes place. (Gene Ontology, GO_0072517)
u4/u6 snrnp: PPIH, PRPF4, PRPF6, SART3
  A ribonucleoprotein complex that contains base-paired U4 and U6 small nuclear RNAs. (Gene Ontology, GO_0071001)
signal peptidase complex: SPCS1, SPCS2, SPCS3
  A protein complex that is located in the endoplasmic reticulum membrane and cleaves the signal sequence from precursor proteins following their transport out of the cytoplasmic space. (Gene Ontology, GO_0005787)
u6 snrnp: DDX39B, LSM4, LSM6
  A ribonucleoprotein complex that contains small nuclear RNA U6. (Gene Ontology, GO_0005688)
molybdopterin synthase complex: MOCS1, MOCS2
  A protein complex that possesses molybdopterin synthase activity. In E. coli, the complex is a heterotetramer consisting of two MoaD and two MoaE subunits. (Gene Ontology, GO_0019008)
external side of cell outer membrane: P2RX1
  The side of the outer membrane that is opposite to the side that faces the periplasm of the cell. (Gene Ontology, GO_0031240)
precatalytic spliceosome: PRPF38A, PRPF38B, SNRNP27, SNRPE
  A spliceosomal complex that is formed by the recruitment of a preassembled U5-containing tri-snRNP to the prespliceosome. Although all 5 snRNPs are present, the precatalytic spliceosome is catalytically inactive. The precatalytic spliceosome includes many proteins in addition to those found in the associated snRNPs. (Gene Ontology, GO_0071011)
swi5-sfr1 complex: SFR1, SWI5
  A conserved DNA recombinase mediator complex that contains two Swi5 monomers and one Sfr1 monomer in Schizosaccharomyces, or orthologs thereof (e.g. Sae3p and Mei5p in Saccharomyces). (Gene Ontology, GO_0032798)
ribbon synapse: NPHP4
  Type of synapse characterized by an electron-dense ribbon, lamella (bar) or spherical body in the presynaptic process cytoplasm. (Gene Ontology, GO_0097470)
host intracellular part: AQP1, BICD1, LMAN1, TMEM229A
  Any constituent part of the living contents of a host cell; the matter contained within (but not including) the plasma membrane, usually taken to exclude large vacuoles and masses of secretory or ingested material. In eukaryotes it includes the nucleus and cytoplasm. The host is defined as the larger of the organisms involved in a symbiotic interaction. (Gene Ontology, GO_0033646)
chromaffin granule: CLU
  Specialized secretory vesicle found in the cells of adrenal glands and various other organs, which is concerned with the synthesis, storage, metabolism, and secretion of epinephrine and norepinephrine. (Gene Ontology, GO_0042583)
alveolar lamellar body membrane: ABCA3, LAMP3
  The lipid bilayer surrounding an alveolar lamellar body, a specialized secretory organelle found in type II pneumocytes and involved in the synthesis, secretion, and reutilization of pulmonary surfactant. (Gene Ontology, GO_0097233)
invadopodium: AFAP1L1, FSCN1, SVIL, WASHC1
  A cell projection that emerges from the ECM-facing surface of a cell, is enriched in actin and associated cytoskeletal proteins, and displays localized proteolytic activity toward the substrate. (Gene Ontology, GO_0071437)
y chromosome: CDK2, SIN3B
  The sex chromosome present in males of species in which the male is the heterogametic sex; generally, the sex chromosome that pairs with the X chromosome in the heterogametic sex. The Y chromosome is absent from the cells of females and present in one copy in the somatic cells of males. (Gene Ontology, GO_0000806)
synaptobrevin 2-snap-25-syntaxin-3-complexin complex: CPLX1, CPLX2
  A SNARE complex that contains synaptobrevin 2 (VAMP2), SNAP-25, syntaxin 3, and a complexin (or orthologs thereof). (Gene Ontology, GO_0070554)
catenin-tcf7l2 complex: CTNNB1, JUP, TCF7L2
  A protein complex that contains a catenin and TCF7L2 (TCF4), binds to the TCF DNA motif within a promoter element, and is involved in the regulation of WNT target gene transcription. (Gene Ontology, GO_0071664)
u4atac snrnp: PRPF31
  A ribonucleoprotein complex that contains small nuclear RNA U4atac. (Gene Ontology, GO_0005690)
mutsbeta complex: MSH2, MSH3
  A heterodimer involved in binding to and correcting insertion/deletion mutations. In human the complex consists of two subunits, MSH2 and MSH3. (Gene Ontology, GO_0032302)
chromaffin granule membrane: ANXA7, ATP8A1, DBH, SRI, SYT1, SYT2
  The lipid bilayer surrounding a chromaffin granule, a specialized secretory vesicle found in the cells of adrenal glands and various other organs, which is concerned with the synthesis, storage, metabolism, and secretion of epinephrine and norepinephrine. (Gene Ontology, GO_0042584)
facit collagen trimer: COL12A1, COL14A1, COL16A1, COL9A1, COL9A2, COL9A3
  A collagen trimer that associates with collagen fibrils and consists of collagen monomers that contain two or more relatively short triple-helical domains connected by non-triple-helical sequences. (Gene Ontology, GO_0005593)
integral component of nuclear outer membrane: SYNE4
  The component of the nuclear outer membrane consisting of the gene products that have some part that penetrates at least one leaflet of the membrane bilayer. This component includes gene products that are buried in the bilayer with no exposure outside the bilayer. (Gene Ontology, GO_0031309)
nuclear pericentric heterochromatin: CBX3, CBX5, ESCO2, NCAPD3
  Nuclear heterochromatin that is located adjacent to the CENP-A rich centromere 'central core' and characterized by the modified histone H3K9me3. (Gene Ontology, GO_0031618)
alveolar lamellar body: ABCA3, CTSH, LAMP1, NAPSA, RAB7A, SFTPC
  A specialized secretory organelle found in type II pneumocytes and involved in the synthesis, secretion, and reutilization of pulmonary surfactant. (Gene Ontology, GO_0097208)
bcl3-bcl10 complex: BCL3
  A protein complex containing Bcl3 and Bcl10, which forms when Akt1 is activated by TNF-alpha to phosphorylate Bcl10; the Bcl3-Bcl10 complex is translocated to the nucleus. (Gene Ontology, GO_0032996)
caveolar macromolecular signaling complex: CACNA1C
  A complex composed of proteins required for beta adrenergic receptor activation of protein kinase A. It includes the Cav 12. subunit of L-type calcium channel, protein kinase A regulatory subunit 2(PKAR2), adenyl cyclase, beta-adrenergic receptor, G-alpha-S, protein phosphatase 2A (PP2A) and caveolin 3 (CAV3). (Gene Ontology, GO_0002095)
